Muscular Dystrophies, Limb-Girdle
Homo sapiens, Enrichr library DisGeNET

Set type: genes associated with a disease
Resource: https://www.disgenet.org

Genes (91):
AAVS1, ABCB6, ACTA1, ACTN2, ALMS1, ANO5, ANXA1, AQP4, ASTN2, BCAP31, BEST1, CALD1, CAPN3, CAV3, CFLAR, CMYA5, COL6A1, COL6A2, COL6A3, CRPPA, CTNS, DAG1, DCTN1, DES, DMD,
DNAJB1, DNAJB1P1, DNAJB6, DPM3, DUX4, DYSF, EGF, EIF3K, EMD, FHL1, FKRP, FKTN, FLNC, GAA, GMPPB, GNE, GPNMB, HNRNPA1, HNRNPA2B1, HNRNPDL, IL9, ILK, LAMA2, LIMS2, LMNA,
MMD, MYOT, NCAM1, OBSL1, PLEC, PNO1, POGLUT1, POMGNT1, POMGNT2, POMK, POMT1, POMT2, POPDC1, PTBP1, PYGM, RAB27A, RBMS3, RIPOR2, RTEL1, SGCA, SGCB, SGCD, SGCG, SMCHD1, SPATA18,
SRRM2, SSPN, SYNE1, SYNE2, SYTL2, SYVN1, TARDBP, TCAP, TNPO3, TRAPPC11, TRIM32, TRIM72, TTN, TTN-AS1, VCP, ZMPSTE24
